PMC10304713__F2
Homo sapiens, Harmonizome dataset PFOCR Pathway Figure Associations 2024

SARS-CoV-2 employs different mechanisms to activate the host’s innate immune system (Pathway Figure Optical Character Recognition, )

Study: PMC10304713
Link: https://pfocr.wikipathways.org/figures/PMC10304713__F2.html
Set type: pathway
Association: protein-pathway associations extracted from figures in published literature
Measurement: association by literature curation

Genes (10):
IRAK1 IRAK4 IRF3 IRF9 MAVS MYD88 REL TAB2 TRAF6 TRIM25
